Organism: Homo sapiens
Source: Harmonizome
curated annotations of genes with molecular functions

## thyroxine 5'-deiodinase activity
Genes: DIDO1, DIO2, DIO3

## interleukin-23 binding
Interacting selectively and non-covalently with interleukin-23. (Gene Ontology, GO_0042019)
Genes: IL12RB1, IL23R

## hydroxypyruvate isomerase activity
Catalysis of the reaction: 3-hydroxypyruvate = 2-hydroxy-3-oxopropanoate. (Gene Ontology, GO_0008903)
Genes: HYI

## 6,7-dihydropteridine reductase activity
Catalysis of the reaction: NADP+ + 5,6,7,8-tetrahydropteridine = NADPH + H+ + 6,7-dihydropteridine. (Gene Ontology, GO_0004155)
Genes: QDPR

## caffeine oxidase activity
Catalysis of the reaction: caffeine + O2 + 2 H+ + 2 e- = 1,3,7-trimethyluric acid + H2O. (Gene Ontology, GO_0034875)
Genes: CYP1A2, CYP2C8, CYP2C9, CYP3A4

## D1 dopamine receptor binding
Interacting selectively and non-covalently with a D1 dopamine receptor. (Gene Ontology, GO_0031748)
Genes: ARRB2, CAV2, GNAS, LLGL1, VPS35

## IMP cyclohydrolase activity
Catalysis of the reaction: IMP + H2O = 5-formamido-1-(5-phosphoribosyl)imidazole-4-carboxamide. (Gene Ontology, GO_0003937)
Genes: ATIC

## cysteine desulfurase activity
Catalysis of the reaction: L-cysteine + [enzyme]-cysteine = L-alanine + [enzyme]-S-sulfanylcysteine. (Gene Ontology, GO_0031071)
Genes: NFS1

## thioredoxin peroxidase activity
Catalysis of the reaction: thioredoxin + hydrogen peroxide = thioredoxin disulfide + H2O. (Gene Ontology, GO_0008379)
Genes: PRDX1, PRDX2, PRDX3, PRDX4, PRDX5

## neuromedin U binding
Interacting selectively and non-covalently and stoichiometrically with neuromedin U, a hypothalamic peptide involved in energy homeostasis and stress responses. (Gene Ontology, GO_0042924)
Genes: NMUR1, NMUR2

## alpha-methylacyl-CoA racemase activity
Catalysis of the reaction: (2S)-2-methylacyl-CoA = (2R)-2-methylacyl-CoA. (Gene Ontology, GO_0008111)
Genes: AMACR

## MutSbeta complex binding
Interacting selectively and non-covalently with the mismatch repair complex MutSbeta. (Gene Ontology, GO_0032408)
Genes: MCM8, MCM9, MUTYH

## ATP-dependent NAD(P)H-hydrate dehydratase activity
Catalysis of the reaction: (6S)-6beta-hydroxy-1,4,5,6-tetrahydronicotinamide adenine dinucleotide + ATP = ADP + 3 H(+) + NADH + phosphate. (Gene Ontology, GO_0047453)
Genes: NAXD

## tripeptidyl-peptidase activity
Catalysis of the release of an N-terminal tripeptide from a polypeptide. (Gene Ontology, GO_0008240)
Genes: ACD, ACE, TPP2

## tRNA (guanosine(9)-N1)-methyltransferase activity
Genes: TRMT10A, TRMT10B, TRMT10C

## microtubule lateral binding
Genes: MAPT

## leukotriene-C(4) hydrolase
Genes: GGT1, GGT5

## 3'-nucleotidase activity
Catalysis of the reaction: a 3'-ribonucleotide + H2O = a ribonucleoside + phosphate. (Gene Ontology, GO_0008254)
Genes: BPNT2

## sterol O-acyltransferase activity
Catalysis of the reaction: acyl-CoA + a sterol = CoA + a sterol ester. (Gene Ontology, GO_0004772)
Genes: SOAT1, SOAT2

## interleukin-23 receptor binding
Interacting selectively and non-covalently with the interleukin-23 receptor. (Gene Ontology, GO_0045519)
Genes: IL12B, IL23A

## leukotriene-A4 hydrolase activity
Catalysis of the reaction: H(2)O + leukotriene A(4) = leukotriene B(4). (Gene Ontology, GO_0004463)
Genes: LTA4H

## nociceptin receptor activity
Combining with the peptide nociceptin, and transmitting the signal across the membrane by activating an associated G-protein. (Gene Ontology, GO_0001626)
Genes: OPRL1

## glucose-1,6-bisphosphate synthase activity
Catalysis of the reaction: 3-phospho-D-glyceroyl phosphate + alpha-D-glucose 1-phosphate = 3-phospho-D-glycerate + alpha-D-glucose 1,6-bisphosphate + H(+). (Gene Ontology, GO_0047933)
Genes: PGM2L1

## inositol hexakisphosphate binding
Interacting selectively and non-covalently with inositol hexakisphosphate. (Gene Ontology, GO_0000822)
Genes: GLE1, ITPR3, MTOR, XPR1

## glutamine synthetase activity
Genes: GLUL, LGSN

## retinyl-palmitate esterase activity
Genes: CEL, LIPE, PLB1, PNPLA2, PNPLA4, RPE65

## protoheme IX farnesyltransferase activity
Catalysis of the reaction: protoheme IX + (2E,6E)-farnesyl diphosphate + H2O = heme o + diphosphate. (Gene Ontology, GO_0008495)
Genes: COX10

## glucagon-like peptide 1 receptor activity
Genes: GLP1R

## glucagon receptor binding
Interacting selectively and non-covalently with a glucagon receptor. (Gene Ontology, GO_0031769)
Genes: C1QTNF1, GCG

## beta-galactoside alpha-2,6-sialyltransferase activity
Catalysis of the reaction: CMP-N-acetylneuraminate + beta-D-galactosyl-(1->4)-acetyl-beta-D-glucosamine = CMP + alpha-N-acetylneuraminyl-(2->6)-beta-D-galactosyl-(1->4)-N-acetyl-beta-D-glucosamine. (Gene Ontology, GO_0003835)
Genes: ST6GAL1, ST6GAL2


Collection: GO Molecular Function Annotations 2025
